Organism: Rattus norvegicus
Source: miEAA, GO Annotations indirect mature

microRNAs (1):
- rno-miR-92a-3p

microRNA set: intracellular monoatomic ion homeostasis (GO:0006873)
